# alpha-ketoester reductase (NADP+) activity

Organism: Schizosaccharomyces pombe
Source: Gene Ontology annotations
Aspect: molecular function
Evidence codes: ISO sequence orthology

Catalysis of the reaction: alpha-ketoester + H+ + NADPH = (R)-hydroxy ester + NADP+.

Genes annotated directly (1):
- SPOM_SPAC19G12.09 (NADH/NADPH-dependent indole-3-acetaldehyde reductase AKR3C2): enables, ISO

Identifier: GO:0051269
Parent terms: is a oxidoreductase activity, acting on the aldehyde or oxo group of donors, NAD or NADP as acceptor
